Organism: Rattus norvegicus
Source: Gene Ontology annotations
Aspect: molecular function
Evidence codes: IEA electronic annotation; ISO sequence orthology; ISS sequence or structural similarity

Genes annotated directly (1):
- Prim2 (DNA primase subunit 2): enables, ISS; IEA; ISO

Genes annotated directly: enables, ISO (4):
Polr3b, Polr3a, Polr1a, Polr1b

GO term: DNA/RNA hybrid binding
Binding to a RNA/DNA hybrid.
Identifier: GO:0071667
Synonyms: RNA/DNA hybrid binding
Parent terms: is a nucleic acid binding
